Gene list: daudi (part 1 of 2)
Species: Homo sapiens
Database: Harmonizome dataset HPA Cell Line Gene Expression Profiles
Description: A immortal human blood cell line cell that has the characteristics: Burkitt's lymphoma. Sensitive to lymphokine-activated killer cells but resistant to natural killer cells. Back up culture of ECA3011. (Cell Line Ontology, CLO_0050991)
Set type: cell line
Association: gene-cell line associations by differential expression of gene across cell lines
Measurement: gene expression by RNA-seq

High expression (1116):
PEX5, MRPS31, SNX22, MTMR12, SLC15A4, BPNT1, UTP3, SMIM14, RABGAP1L, MYO9A, EIF4B, ZFAND4, GGA2, RPL3, BPTF, UIMC1, TAP2, TAF4B, FAM241A, IPO5, OGG1, TCF20, HLA-DOB, ZBTB14, EPM2A,
ACADM, THNSL1, MMAA, TRANK1, GRIK1, DMXL1, EIF2AK3, SMG1, RBM6, ELP3, HAUS4, CD27, SETDB2, UBTF, PLEKHA2, E2F5, ALDH18A1, GCSAM, GLS2, BRWD1, IMP4, MARF1, DYM, MIR3654, NEIL1,
BCAS4, DDX20, LEMD3, DDX24, NAP1L1, TMED8, USP34, CELF1, CPNE5, RRM2B, ZNF318, SWAP70, NOA1, UBR5, BACH2, ZCWPW1, DUS2, FASTKD3, FAM81A, RAB3GAP1, MCUB, SYNE2, LSM14A, LIPT2, SP140,
HLA-DQA1, DCK, THRAP3, SUGCT, RIMS3, METAP2, GNAL, FBXO41, CCNC, VNN2, SLC25A15, CAMLG, CD22, CD79A, TASOR, RAD17, HLA-DOA, HASPIN, SETD2, TASOR2, ATRIP, CYB561A3, C20orf202, DNAJC10, RNF144B,
ARHGEF18, BCL6, VPREB3, GLOD4, INTS10, KLHL32, DYRK2, CHMP7, NADK2, ASB13, GRAP, HMCES, PVRIG, CD38, NIBAN3, DARS1, CLEC2D, SPIB, PRPSAP2, ALDH5A1, ABI1, SEL1L3, PLEKHF2, KBTBD8, OMA1,
DIS3L, ANKRD26, DTX1, STX7, UBE2J1, CD83, NUGGC, LNPEP, CFAP97, MTREX, GNA13, HADH, EEF2, LTA4H, RIPOR2, BRI3BP, TERF2, ZNF174, RPL13A, PABPC3, HMGN1, UVRAG, NDC1, SLC25A32, PABPC1,
PPM1K, RHOBTB2, RPL7, SIGLEC10, MTFMT, CD37, MYBL1, RGCC, PTPN18, RNF19B, BDP1, POLR1D, DHX33, SUPT16H, MTMR1, IL4R, CXCR5, CBX6, ACKR4, ZXDA, REL, CNOT2, RAB30, SCIMP, CD247,
DESI2, PYGM, C8orf44-SGK3, FRMPD3, FCRLA, STRBP, ARHGEF7, SLC25A12, HDHD5, STAT6, ULK4, ME2, PFKM, P2RX5, LRIG1, RFC3, TMEM131L, ZCCHC2, POU2F2, OGDH, METTL15, CFAP58, PCF11, TRMT10C, CCDC138,
ELL3, NEK8, G3BP1, RFC1, BCL7A, ZHX2, SLC25A46, FGD2, IGSF6, AMFR, EPS15, UPF2, KICS2, WDR36, TEX10, PLCL2, SYVN1, PSMA1, CARMIL3, CCDC69, MED18, GPM6A, TAF15, SGPP1, RUBCNL,
RMI1, HNRNPA2B1, AVIL, MEF2B, AHSA1, DKC1, ZNF101, ARL14EP, ATP8A1, EIF2B3, DENND4A, WDFY4, RABEP1, CAND1, KDM6B, NOP14, POLH, CD72, ZNF33A, MAPRE2, ERICH1, SLTM, PTPRCAP, TCF3, HAUS8,
EEF1G, MARS2, RAD50, DAZAP1, GRAPL, NIN, EZR, MRE11, SAMHD1, LYPLA1, AFG3L2, ORAI2, SLC2A5, SS18, ZNF581, NLRP11, THSD7B, AKAP11, RFX5, DDX28, GABPA, MOB3A, TAPT1, TSLIG3A, LSP1,
SCO1, CUTC, RPS26, ADAM17, TRIM59, PRMT9, UBE2N, OTUD4, ANKLE1, IPO11, AATF, ARMC1, CEP135, RAD9B, RIOX2, LSM10, KCNV2, DEPTOR, IDH3A, RPS3A, SLC24A4, LARP1, MTHFD1L, ZC3H4, DLGAP3,
INVS, ZNF385B, PAX5, DCAF17, EXOG, THG1L, SEC14L1, PNPT1, ZNF296, NBN, LRRK1, RASGEF1B, TEX19, POLQ, SNX25, FGD6, PSMB8, PPP1R3E, MARCHF1, E2F2, MAST2, FOXO1, MBD2, NT5C3A, PTDSS1,
RASSF6, WNT2B, QTRT2, EIF3M, SUSD3, RUMY2, KDM2B, ARLN, ADPRM, EIF3E, DESI1, GEMIN4, ZCCHC10, ABI3, FABP6, CPNE9, MTR, MRPL15, LYRM7, ANKRD17, NOCT, WDR89, ZC3H12D, PNRC2, TRIM26,
RMP64, TTC19, FAM107B, SLC25A51, FAM53B, PRDM15, BRCA1, CD52, RPIA, USP53, RASGRP3, S1PR2, SYNCRIP, RFXAP, PPP2R5C, HCG27, GDI2, CETN3, CCDC25, RPAP3, GMEB1, EIF3H, P2RX5-TAX1BP3, FAM106A, SAAL1,
YTHDC1, TAT, ZNF33B, HSPH1, FBXO30, NCF1, BCKDHB, KIF3A, TCEA1, SOCS7, FAR1, KATNAL2, PRDM10, CSK, MATN4, ZNF263, RUMY1, CHAMP1, DUSP11, PMPCB, ZCCHC7, TLR7, PRR29, PRKAR2B, ISG20,
SRSF10, QARS, NEK9, AFF2, SRSF1, APEX1, ABRAXAS1, RAD54L2, PM20D2, FAM76A, SMYD4, ZC3H8, PPP1CC, RAD51D, GOT2, PCDHGB3, EIF2D, NFX1, LCK, COA7, SPRING1, PTCD3, OGFRL1, TXLNG, RFTN1,
TOP1, FMO1, NFKB1, MBD4, ITPR2, FKBP5, DAXX, JAZF1, COX10, ITGB7, LYSMD2, ZBTB24, CFAP73, CD86, EED, FCHSD2, AKAP13, STK40, POLA2, RMND5A, MFHAS1, FAM216A, NAT10, DCAF1, MRPS27,
ANP32A, TFEB, JADE2, XPNPEP1, CCR6, HNRNPUL2, CDK13, APLF, KIF2A, CCDC171, CYFIP2, BTN3A3, FBL, DFFA, CNTRL, KLHL12, R3HCC1L, IQCB1, ADSL, STK4, PRMT3, R3HDM1, CFAP68, MTERF1, FAM153CP,
IMPDH2, BIRC3, HNRNPA1L2, ZNF232, CCDC66, MRPL35, PEX3, YTHDC2, DDHD1, OSBPL11, AK2, SOS1, B3GLCT, STK17B, RAD51B, FNBP1, FAABTP, CYBB, DOK3, CD200R1, WASHC4, RPS6, POU2AF1, ERCC6L, DNTTIP2,
CD79B, EML6, ELP2, EPRS1, ZNF485, PSMB9, FIG4, METTL25, SP110, UCP2, MRM3, INO80C, C1QL3, EIF2A, RNF169, RPL9, SHLD1, ENDOU, CCDC18, GPLD1, UTP14A, PXDNL, RPL10A, RELB, GPR18,
RPS9, RIMS2, NAF1, TLR9, RBFA, BRCC3, MAP3K7CL, NT5DC1, MBLAC2, PELP1, ZNF594, C1QBP, STX17, ANGPTL6, TRIM22, LAP3, MATR3, BTLA, CDV3, MIS18BP1, MDM2, CCDC117, SMC2, APOBEC3C, RPRD2,
SLC9B2, STIM2, EIF3F, MOB1B, KCTD7, SLC35E3, SUGP2, BRCA2, LSM6, PPP3CC, PTP4A2, GLYATL1, MAD2L1, CDHR3, REV3L, GTF2H4, ZNF736, ERP44, MRPL48, MPEG1, YLPM1, TBC1D5, EIF3D, MECP2, JCHAIN,
ATXN10, UFL1, STAC3, PLCG2, QTMAN, ZNF138, ZNF107, NFATC1, HDAC7, COP1, MCOLN2, KPNA3, WAPL, HTT, ELF1, MYCBP2, TADA2A, MMACHC, MAP4K1, USP6NL, ETS1, NUP88, BLNK, BLK, MLH1,
RBM12, RIC1, POLR1A, DDI2, HNRNPD, FER, TEX22, TP63, LIPE, TTC33, PI4K2B, HLA-DRA, FMO4, ELK4, CENPH, PARP1, TPD52, ADCK2, CARNMT1, CCT8, ACY3, EAF2, PDCD4, ITPKB, CXorf38,
LTB, QRSL1, ADD3, HNRNPL, OFD1, LARP7, RPL10, KANK2, FABP5, INIP, HLA-DQB1, HLA-DPA1, NOP53, UTP15, RABAC1, GTF2H2C, RGS9, YEATS4, OAS2, CTCF, KDM8, SCAF8, BMP7, CS, RDH14,
HNRNPDL, KLHL18, ZNF18, PGGT1B, SERPINI1, PWP1, EIF3L, NSA2, VPS13C, NSUN2, RASSF3, PELI1, CLP1, TMEM38A, FANCE, NSD1, IFI30, ACSBG2, CD2AP, FBXO10, RSL1D1, MRRF, KIAA0040, RALGPS2, TRMT6,
KDM1B, ATP5F1A, VCPIP1, TAF5, PIK3AP1, KMT5A, SBF1, TAF7, FKBP11, OMG, RUMY4, ALOX5, MROH8, AGA, VRK1, TLR1, EIF2S3, NUP153, MIS12, RUVBL1, NSRP1, PHF3, PAG1, HAVCR2, CDNF,
U2SURP, ODC1, LOC399716, JOSD1, CCT2, VAMP1, ZNF652, TANGO6, STXBP6, MSH6, ILRUN, LPP, HOPX, ZNF595, FCGR2B, BAZ1A, FOXD4L6, PRPF40A, AIFM1, ST6GAL1, ETAA1, HNRNPC, KLK1, SHMT2, CCT6B,
CR2, SLX4, UBA2, PPAT, ESPL1, LRCH1, HLA-DMB, SLC35D1, RHOH, CFAP61, MON1A, FANCB, DLGAP1, TLR10, NGLY1, AARSD1, SNRNP35, TESK1, IL10RA, PUS10, HMBOX1, IFT57, CISD1, UBE3D, CRLF3,
CPSF6, CEP128, NOLC1, NUDCD3, CRYBB2, HEATR3, MNT, MME, EHMT1, CD180, NOL8, RANGRF, TOPBP1, DCP1B, APOBEC3G, MSH3, CSTF2T, DEK, H4C4, FCRLB, REV1, STAG3, SF1, ASB14, TMEM186,
NDUFAF6, PABIR1, LILRB1, PDS5A, ANAPC1, PBK, TFAM, SRCAP, RBM25, POLR3G, PMS2, WEE1, GRSF1, SFI1, HRK, FMR1, ZBTB2, ANKRD36C, STK38, USF3, CDCA7L, PTK2B, SPDYE3, ZNF37A, RSRC1,
SIRAL2, SCAF4, ANKRD13A, MTRNR2L2, ATR, HNRNPK, GTF2E2, BICRAL, RBM14, CES3, IKZF3, TEX12, WDCP, CLINT1, DENND6B, SPTY2D1, DCUN1D1, MZB1, MTRF1, CCDC88A, RRP8, VBP1, ZNF92, DBNL, LIMD2,
GIT2, CUL4A, TMEM156, PRDM2, TCERG1, MTRES1, FAM111A, IL21R, SHOC2, GNL3, MTM1, TFIP11, RBM38, CKAP2, SH2B2, HSPA9, ELAC2, IFI44L, PAN3, MFSD2A, POLD4, HLA-DMA, RPL5, SCMH1, TXLNB,
POLR1B, TCL1A, PNN, ATP1A3, GEMIN5, SLC35D4, IMMT, HSD17B7, TMA16, TSFM, F8, FAM234B, PPP6R1, COG2, PITHD1, HLA-DQA2, PMS1, RDM1, DCAF12, SETD1A, NAA15, FAM13B, SNX29, MTA3, GPR75,
LARP4, NFKBID, PDE12, TAS2R20, TFAP4, CDC123, XRCC6, NOAZFP, DNAJC21, FUBP1, HNRNPF, C5orf34, CLPX, CNIH1, H3C12, H2AZ1, PTPRB, RAPGEF5, CUL1, NUFIP1, SEH1L, GPER1, FAM167A, TWNK, C14orf93,
CD74, PRELP, IDH3G, CCDC88C, CFAP418, IARS1, SRSF3, LIG4, DTD2, AGTPBP1, SFPQ, AASDH, RBMX, FOXK1, SAMD1, BUD13, C19orf48P, KMO, IRF8, GAR1, MOB1A, KCNN3, HMMR, CARMIL2, ASCC3,
ZBTB1, SPECC1L, OTOA, METAP1, AFTPH, MED26, GTPBP4, ZNF395, GPATCH8, ANGEL1, GRHPR, TLK2, VMA21, HNRNPA1, CDKN2AIP, GCNA, RGS16, DRG1, HLA-G, PGBD5, EXOSC9, SUMO4, TP53, PBRM1, SYMPK,
ERBIN, DERA, IKZF5, APC, NPAS1, UBE2G1, CDCA2, COPS4, FOXD4, NOL9, PFAS, PTPRC, RAPGEF6, TRAK1, KDM4C, ABHD3, BTG2, IGLL5, ALOX5AP, C7orf25, XRCC4, GJC3, TSN, HMGN5, AP1AR,
LCOR, KMT2C, SMCHD1, SSX1, CHD8, BTK, ITSN2, IKBKE, ZNF275, PRPF38B, CYP39A1, QRICH2, DLEU1, VEZT, DCLRE1C, FCHO1, FAM111B, INHBC, RASGRP1, CIITA, TRAP1, VDAC1, TMED6, ADAR, ACTR2,
FBXO48, TAOK3, POLR1E, TATDN2, CARD11, TMCO4, FSD2, PDS5B, DNAJC11, IRAG2, EEFSEC, DDX39A, SRSF7, ATM, POLE3, XPO4, MRPL16, SEPTIN1, PPTC7, AGL, PAICS, CCNT1, SUSD6, FOXD4L4, RPL7L1,
RPA1, FIGNL1, RNF103, MTHFD2, STAP1, E2F1, BTN1A1, CD53, RNF6, TBC1D10C, HNRNPH3, ERAP1, TIMM10, MAPK12, FOXD4L3, PUS7L, SPATA13, ANKHD1-EIF4EBP3, FANCA, PA2G4, SMC5, MFNG, MED1, RPL36AL, THAP9,
SERBP1, BLOC1S5-TXNDC5, ANP32E, GEN1, USP1, DGLUCY, RBM23, FAM186B, PTER, OXA1L, NDUFA7, PHB2, LBR, LETMD1, SAMM50, HSD17B6, TARDBP, FBXO43, KCTD20, PTPN22, TRIM25, ZNF321P, ACTL8, RBM14-RBM4, MSL2,
RANBP2, CHAF1A, ZNF397, FBXW7, EBI3, NSD3, SAFB, NAA25, CYBC1, KAT6B, TCHP, ANKRD33B, NPM1, TEF, SF3A3, MIEF1, GON7, RCC1, ZBED4, RPL14, CTNNA3, HSP90AB1, ZCCHC18, TRAF5, CDC40,
AIM2, FXYD1, BMP3, PPP4R3A, UTP4, CD19, WIPF1, PLXNC1, CD40, CENPC, STARD7, PER1, RIDA, ARHGAP30, DNAJC12, RPL22L1

Low expression (2133):
LPCAT2, PECR, GOLGA8A, GOLGA8B, ACSS2, ABI2, RIN2, PAM, SLC38A2, ANKRD50, EPHA1, HERC5, HERC6, TBX2, KIF3C, RFLNB, PYURF, FOXJ2, ADNP2, F12, OTUD7B, FAM50A, TP53BP2, EPB41L4B, SYNM,
CSNK1G3, PWWP2B, SPTBN1, UBE2D1, NEK3, GNG4, ZMYND11, ARFGEF3, FZD1, SLC7A2, ARMCX5, CERCAM, IRF2BP2, ZNF530, TMEM86A, PTGES3L-AARSD1, ANKRD9, PDGFA, STRADB, NATD1, IFT54, KLHL21, SPIN4, SLC25A29, SNX18,
TET2, PRKX, ABRACL, NR4A2, RXRA, LUZP1, DBN1, CAMSAP2, LIMD1, CDKN1B, ZNF696, PLK2, TRIM45, ARRDC4, MACIR, STK3, COA3, HECTD2, BCL7C, ALS2, SPRY4, HES6, PDIA5, HOMER1, PRICKLE3,
TRIM36, ZFYVE9, ZNF503, SEPTIN8, YES1, ZNF10, CRTC3, RNF11, CRY1, GNAI1, GGT7, RDX, SH3PXD2A, DMXL2, GNPDA1, RASAL2, LENG9, GYG1, GPHN, MVB12B, GPSM1, DDX3X, RTL8A, RTL8C, ALDH9A1,
F3, MAGI2, VWA5A, JADE3, TMLHE, SPRY2, SPRY1, PARVA, BEND6, YIPF6, ATRN, SLC25A24, SNX24, PXYLP1, CPT1A, TMEM237, RCAN1, ENGASE, FAM89A, PON2, CTSB, GALNT4, WDFY3, PITPNM2, MAN2A2,
KLF3, ODF2L, ZNRF3, PHETA1, DNMT3A, HIPK2, CFAP119, MAPK11, SUB1, SLC35B2, LRRFIP1, BIN1, CERS6, CD151, NDFIP1, TANC1, ETFRF1, PGGHG, TFG, MLYCD, ATP1B1, LRP6, RTCB, FHL3, PHGDH,
ARHGEF40, JAK2, ZNF791, DCBLD2, ACVR1, CPOX, CDYL, LRP5, SELENOW, EPHX1, FNIP2, HEXB, FBXO36, CASP6, CEP295, CD46, UAP1, DGCR6L, ZDHHC9, ACVR2B, TPM2, CREB3L2, CHP1, FAH, TIMP1,
C4orf36, ZSCAN9, DUSP16, ATF3, MAP3K13, LATS2, ZNF620, URB1-DT, PARD6G, EMC4, RNF25, ITPRID2, HSD17B11, RAB27A, SRP14, LMAN1, COPS9, TYW5, RELL2, PHYH, TGFB3, RBMS2, ZNF697, LRP11, CISH,
TOR1AIP1, TNRC6C, ETV4, SCARB2, CPD, HAGH, TAX1BP1, DDAH1, SHB, SIMC1, RASSF8, CHMP2A, HMGN3, SELENON, UPP1, UNC50, TPMT, ANKMY2, DOC2A, PFN2, ACP1, RAB43, COX20, PTGR2, SLC6A8,
TRAPPC3, TYRO3, CHD2, NMT2, PLXNB1, PACSIN3, NRSN2, VAMP3, PIN4, CLK1, ESYT1, PHLDB1, H2AC6, RNF213, FZD2, GIPC1, RAMAC, ZNRF1, MFF, SYNJ1, GLIPR2, ISY1-RAB43, CASK, AMOTL2, ACTN1,
TMEM87A, ZBED3, AAK1, IL18BP, SEPTIN2, CCDC14, CYBRD1, ACVR2A, EMC7, TLCD4, KLF11, CAPN2, OAF, CNOT12, RHOBTB3, KIF27, STK16, DHX32, BRD3, NEMF, CAMSAP1, FURIN, MMP15, CDK2AP1, EHHADH,
TLE1, BNIP3, CHST14, KIF21A, RIT1, KDM5B, TIGD6, HOMER2, NACC2, DGCR6, NAGPA, ATP6V0D1, LONP2, TES, ENDOV, ARID3B, KIAA1549, RPS6KB2, ANO8, SEMA7A, ZBTB38, SLC2A4RG, PTK7, MTFR1L, PC,
TSPAN4, CORO1C, HSD17B1, AKT3, MAPT, EPS8, KLHL17, IL27RA, TMEM126A, MINDY1, UQCRQ, MB21D2, EIF4E3, HSP90B1, UBE3B, PTTG1IP, CCDC32, RHOB, TK2, ADI1, PYGL, PLPP5, CBS, VANGL1, NLGN2,
VPS18, VAT1, RAB31, ITM2C, ZNF772, KIFC3, GOLM2, ARL6IP5, NAT14, DUSP4, ACP2, TSPAN5, JMJD7-PLA2G4B, PIGC, DAB2IP, H2BC21, FKBP10, ZNF180, IER3, ULK1, MFSD2B, PIGG, FAM47E-STBD1, MRC2, BBS1,
SPG11, DLG5, CMTM7, CCND1, PCYOX1, MAN1C1, ENC1, FASTK, SLC16A3, NHERF2, PTPRF, TSKU, SDF2, FUCA2, FBXO32, UXS1, MSRA, PDK4, PIMREG, ZNF300, LIF, FAM151B, WNT10B, KCTD15, FAT1,
CTSO, PIR, NECTIN3, MAP2, NUPR1, MAMLD1, FAM20A, NRARP, AMIGO2, ZNF708, ABCG2, LRATD2, JCAD, DNAJC22, CDH2, EPDR1, SMOX, NPAS2, REEP1, DSEL, DEPP1, ZNF396, IRX5, GPRASP2, BMERB1,
MARVELD1, GPR153, ZNF30, ECHDC2, IGFBP6, TTLL7, TACC2, PRTG, NOS1AP, EFNA1, PDZD4, TTC39B, TPBG, WHRN, STING1, ROBO3, TVP23C-CDRT4, ADAMTS7, NUAK1, CSRP2, RTKN2, PRXL2C, RNF157, SLC4A11, PRRG1,
CLGN, PTP4A3, PHKA1, TSPO, SEMA3A, CRACR2B, GMPR, MPDZ, FRMD4B, LAMA2, RASD1, VGLL3, GRAMD2B, BMPR1B, AHNAK, LRRC57, CDAN1, NOL4L, SERINC1, DPYSL3, RAB11FIP5, PAQR7, ACAD10, WDR83OS, CDRT4,
BDH1, GAS2L1, AGAP10P, INAVA, GLMP, TET1, MED31, TTC7B, IDH1, KIF1B, CTBP2, DUOX1, GPX4, ICAM3, ZFYVE21, BTD, SLC25A30, CYP20A1, CCDC22, EIF4EBP1, DCTD, RELL1, OBSL1, POLR2J, TCF7L2,
TNFAIP2, PCBP4, PLEKHG3, MBOAT1, SACK1H, SQSTM1, POMT1, ATG16L1, BLZF1, NBL1, CHST11, TMEM263, PBX1, HDGFL3, SETD4, VASH2, SPNS1, ARV1, IVD, ITPKA, ANKZF1, BCAM, H1-10, HMOX1, GPS1,
C1orf226, DPH6, FAN1, FTH1, DYSF, NIBAN2, CKB, KIFBP, TMEM128, NARF, SYNJ2, FADS1, ST7L, TMTC2, CNN3, EMILIN2, YIPF2, AGAP9, PARP14, AP2M1, OAT, KIAA1586, IFITM2, BHLHE40, COG7
